Organism: Homo sapiens
Source: ChEA3 tissue library, cervix
Content: genes co-expressed with the factor in samples of this tissue

Co-expressed genes (300):
EFNA2, RP11-80H5.5, ATP6V0C, NICOL1, FOXO6, BARX1, RTN4R, MLF2, CTU1, MIF, EMC6, CTXN1, NR2F6, AC112497.1, TLX3, MRPL4, NKX2-8, ALKBH7, MRPL41, RTN4RL2, MRPS34, CPLX1, OTX1, LRRC26, HEY2,
WBP2, GADD45GIP1, DLX3, PLPPR2, CBFA2T3, RNF126, GJD3, NKX2-1, ZNF296, ORAI1, LYPD3, PEMT, TMEM160, SDF2L1, NR1H2, SNCG, ZNF579, PRR7, ZNF628, LRFN1, RPL36, DRD4, SLC25A22, CCNO, MMP15,
CCDC124, RAB5C, RP11-342M3.2, RPRM, LAGE3, S1PR5, FAM174C, CALY, CLPP, AL034550.1, KLF18, NME4, ADAMTSL5, ATN1, ARHGDIA, AC006011.4, RTL8A, FAM78A, IQSEC2, AC129492.1, PRRX2, GFY, LY6E, DDX54, SPATC1L,
RTN4RL1, GRINA, ISL2, RAB11B, NRGN, MNX1, MRPL34, TSR3, GET3, HPD, CDR2L, TESK1, C6orf136, TEAD4, NHLH1, FAM171A2, ZNRF2P1, IDH3G, LMAN2, CHCHD10, GPX4, ITPKA, CYB5R3, SH2B2, MAP1S,
NDUFB10, POLR2L, AKT1S1, RNASEK, TMUB1, CACNG3, CBX8, CCDC116, POMGNT2, MPV17L2, CDC34, AMHR2, CBX4, PAK4, AC003006.7, RTL8C, OAF, CSNK1G2, UBE2M, GRIN2D, PFN1, MRPL12, GSK3A, PIK3R2, PEX14,
PVRIG2P, RARG, TLE5, MAP2K7, SELENOO, SOX12, CARM1, METTL26, HOXC13, STRN4, SLC25A6, FKBP8, TESC, ZNF777, FBXL16, SHD, USP2, PDXP, CLPTM1, RP5-862P8.3, MRPS12, CAMK2N2, C19orf53, REEP6, MRPL23,
PTBP1, ENTREP3, U2AF2, POLRMTP1, MEF2B, CTD-2410N18.5, B4GALT3, HSPB1, TUFM, INPP5J, ETV2, POLDIP3, GDPD3, SGCA, BICRA, CYCSP6, RPS15, AMH, USF2, NHERF1, SAP25, MBD6, TRIR, ALG3, CDKN2A,
PIERCE1, ABCD1, IMPDH1, CEBPA, LTBR, ZIC2, MCAT, ATP5F1D, JOSD2, SCAF1, CCDC102A, CPTP, RAB35, CXXC1, RP11-352E6.2, SCYL1, FZD2, NRARP, ABCC11, EXOSC4, RHOV, MON1A, SLC39A3, COPE, PRR12,
MED25, INO80B, ANO8, ATG4D, SHANK3, BPIFB4, AC009299.5, COX5B, CLTB, SAC3D1, PWWP2B, HECTD3, TICAM1, CH507-9B2.2, CCDC107, RP1-169K13.3, DDA1, SCAND1, FSCN1, VKORC1, BORCS6, PFDN6, FBRSL1, RANBP3, ZNF385A,
HCN2, ATP5MF-PTCD1, ECH1, B4GALT2, BBLN, ARL8A, IRX3, CCER2, KLF16, AC009065.1, RRAS, DEAF1, SIX2, ERF, CAMSAP3, TRIM6-TRIM34, SDF4, REPIN1, CLDND2, RNF44, DNMT3L, DPM3, PAFAH1B3, RBM42, FGFRL1,
PNKD, LHPP, GSTA3, TWF2, GATA5, KREMEN2, RAB40C, DMTN, HSPBP1, DNAAF5, TAF6, CDC42EP1, IGSF8, ADM5, PRICKLE3, ADAT3, PCGF2, RP5-1061H20.3, ZC3H18, CTD-2134P3.2, PTPN23, RNF220, RHBDD2, DHRSX, CHERP,
SRIP3, RP11-540D14.8, GALR2, SYCE3, RP1-4G17.5, CCDC137, P2RY11, SERPINH1, C1QL1, HSPB7, INO80E, MIER2, DOK4, ROGDI, BTBD2, FOXA1, SYNGR3, EMD, CCDC85B, BSG, MAP3K10, SBK2, GAL3ST2, MAGEB6, RP11-697E2.7

Transcription factor: SOX18 (SRY-box transcription factor 18)
